# hyperostosis

Organism: Homo sapiens
Source: Alliance of Genome Resources disease annotations
Evidence codes: IAGP association of genotype and phenotype

A bone remodeling disease that results in an abnormal growth of located in bone.

Associated genes (1):
- GJA1 (gap junction protein alpha 1): implicated, IAGP PMID:23951358

Further genes annotated to more specific terms (38):
- ANXA11 (annexin A11)
- COL1A1 (collagen type I alpha 1 chain)
- CSH1 (chorionic somatomammotropin hormone 1)
- CSH2 (chorionic somatomammotropin hormone 2)
- CSHL1 (chorionic somatomammotropin hormone like 1)
- EGF (epidermal growth factor)
- EXT1 (exostosin glycosyltransferase 1)
- EXT2 (exostosin glycosyltransferase 2)
- EXTL1 (exostosin like glycosyltransferase 1)
- EXTL3 (exostosin like glycosyltransferase 3)
- FAM111A (FAM111 trypsin like peptidase A)
- GH1 (growth hormone 1)
- GH2 (growth hormone 2)
- HNRNPA1 (heterogeneous nuclear ribonucleoprotein A1)
- HNRNPA1L2 (heterogeneous nuclear ribonucleoprotein A1 like 2)
- HNRNPA1L3 (heterogeneous nuclear ribonucleoprotein A1 like 3)
- HNRNPA2B1 (heterogeneous nuclear ribonucleoprotein A2/B1)
- HNRNPA3 (heterogeneous nuclear ribonucleoprotein A3)
- IGF1 (insulin like growth factor 1)
- INPP5D (inositol polyphosphate-5-phosphatase D)
- LRP4 (LDL receptor related protein 4)
- LRP5 (LDL receptor related protein 5)
- MSI1 (musashi RNA binding protein 1)
- MSI2 (musashi RNA binding protein 2)
- OPTN (optineurin)
- PFN1 (profilin 1)
- PSMC5 (proteasome 26S subunit, ATPase 5)
- PTH1R (parathyroid hormone 1 receptor)
- PTPN11 (protein tyrosine phosphatase non-receptor type 11)
- SLC29A1 (solute carrier family 29 member 1 (Augustine blood group))
- SOST (sclerostin)
- SQSTM1 (sequestosome 1)
- TBCE (tubulin folding cofactor E)
- TNF (tumor necrosis factor)
- TNFRSF11A (TNF receptor superfamily member 11a)
- TNFRSF11B (TNF receptor superfamily member 11b)
- VCP (valosin containing protein)
- ZNF687 (zinc finger protein 687)

Identifier: DOID:205
Synonyms: Bone Hypertrophies; Bone Hypertrophy; Hyperostoses; hypertrophy of bone
Parent terms: is a bone remodeling disease
Child terms with annotated genes: sclerosteosis (2); SOST-related sclerosing bone dysplasia (1); Worth syndrome (1); exostosis (12); Caffey disease (3); Paget disease of bone (19); diffuse idiopathic skeletal hyperostosis (1)
